Gene set: EPI-1618-1 (TEC)
Species: Homo sapiens
Database: Harmonizome dataset NURSA Protein Complexes
Set type: protein complex
Association: protein-protein complex associations by identification of protein in complex recovered using IP-MS
Measurement: protein complex by immuno-precipitation followed by mass spectrometry

Genes (54):
ACTG1 ASB2 CBR1 CD200R1L CLCF1 CYP2W1 DCD DDB1 DDX39A DDX5 DNAH12 DSG1 DSP EEF1A1 ENPP2 FLNA GAPDH GPHN GTF2F2 GTF2IRD2B H2BC10 HNRNPK HSPA1A HSPA5 HSPA6
HSPA8 HSPB1 JUP LMNA METTL3 MLX MYL6 PCBP1 PCBP2 PCMT1 PERP PIK3CA PRDX2 PRR11 RAB1B RBBP4 RPA2 RPS4X RUVBL1 RUVBL2 SSUH2 SYNE2 TRIP13 TUBA1C TUBA8
TUBB TUBB4B UBQLN1 YRDC
